Disease: de novo myelodysplastic syndromes
Species: Homo sapiens
Database: DisGeNET, all sources
UMLS: C0280451
Class: Neoplastic Process

Score below 0.1, mostly text-mined (27):
KMT2A, TP53, U2AF1, RUNX1, CDKN2A, CDKN2B, FANCB, IDH2, IFI27, JAK2, MVD, NBN, PSMD9, RPS14, SRSF2, BCL2L10, ZNRD2, DCTN6, SEPTIN9, DNAI1, HPGDS, TMED7, NLRP2, TICAM2, TMED7-TICAM2,
H3P23, H3P10
